Phenotype: cell growth variant
Species: Caenorhabditis elegans
Database: WormBase phenotype annotations
Description: Variations in the process(es) by which a cell irreversibly increases in size over time by accretion and biosynthetic production of matter compared to control.
Identifier: WBPhenotype:0010001
Parent terms: is a growth variant; is a cell physiology phenotype

Genes whose perturbation gives this phenotype (2):
- rsef-1 (Ras and EF-hand domain-containing protein homolog): (RNAi) WBPaper00045833
- aff-1 (Cell fusion protein aff-1): (RNAi) WBPaper00045833
